Organism: Homo sapiens
Source: Enrichr library Virus-Host PPI P-HIPSTer 2020
Set type: human proteins that interact, or are predicted to interact, with a virus or viral protein
Resource: http://phipster.org/

Genes (20):
YWHAE STAT3 CTNNB1 BAG3 APP ATM YWHAG YWHAH UBC YWHAQ HSPA4 SRC YWHAB STAT1 BRCA1 SFN EP300 YWHAZ ESR1 GRB2

Gene list: Human adenovirus 5 pIIIa
